Organism: Mus musculus
Source: Rat Genome Database disease ontology annotations
Evidence codes: IAGP association of genotype and phenotype; ISO sequence orthology

Genes annotated directly (1):
- Hes7 (hes family bHLH transcription factor 7): IAGP from MouseDO; ISO from OMIM; ISO from ClinVar PMID:20087400

Disease: spondylocostal dysostosis 4
A spondylocostal dysostosis that has material basis in heterozygous or compound homozygous mutation in the HES7 gene on chromosome 17p13.1.
Identifier: DOID:0112364
Synonyms: HES7-RELATED CONDITION; SCDO4; spondylocostal dysostosis 4, autosomal recessive
Parent terms: is a Spondylocostal Dysostosis, Autosomal Recessive
